box C/D sno(s)RNA binding
Aspergillus nidulans FGSC A4, Gene Ontology annotations

Binding to a box C/D small nucleolar RNA.

Identifier: GO:0034512
Parent terms: is a snoRNA binding
Aspect: molecular function
Evidence codes: IEA electronic annotation

Genes annotated directly (1):
- ANIA_02147 (protein rrp5): enables, IEA
